Organism: Candida parapsilosis CDC317
Source: Gene Ontology annotations
Aspect: molecular function
Evidence codes: IEA electronic annotation

Genes annotated directly (1):
- ZRT2 (low-affinity Zn(2+) transporter): enables, IEA

GO term: high-affinity zinc transmembrane transporter activity
Enables the transfer of zinc ions (Zn2+) from one side of a membrane to the other, probably powered by proton motive force. In high-affinity transport the transporter is able to bind the solute even if it is only present at very low concentrations.
Identifier: GO:0000006
Synonyms: high affinity zinc uptake transmembrane transporter activity
Parent terms: is a zinc ion transmembrane transporter activity
